Organism: Macaca mulatta
Source: Gene Ontology annotations
Aspect: biological process
Evidence codes: IEA electronic annotation

Genes annotated directly (2):
- CTNNB1 (catenin beta 1): involved in, IEA
- GATA3 (GATA binding protein 3): involved in, IEA

Further genes annotated to more specific terms (5):
LHX1 LIF OSR1 PROM1 STAT1

GO term: regulation of nephron tubule epithelial cell differentiation
Any process that modulates the frequency, rate or extent of nephron tubule epithelial cell differentiation.
Identifier: GO:0072182
Parent terms: is a regulation of epithelial cell differentiation involved in kidney development
Regulates: regulates nephron tubule epithelial cell differentiation
Child terms with annotated genes: negative regulation of nephron tubule epithelial cell differentiation (2); regulation of metanephric nephron tubule epithelial cell differentiation (2); positive regulation of nephron tubule epithelial cell differentiation (2)
